regulation of mast cell activation
Homo sapiens, Harmonizome dataset GO Biological Process Annotations 2015

Any process that modulates the frequency, rate, or extent of mast cell activation. (Gene Ontology, GO_0033003)

Link: http://amigo.geneontology.org/amigo/term/GO:0033003
Set type: biological process

Genes (34):
ADORA2B, ADORA3, CD226, CD300A, CNR1, CNR2, CRHR1, FCER1A, FCER1G, FER, FERRY3, FES, FGR, FOXF1, GAB2, HMOX1, IL13, LYN, MILR1, MS4A2, NECTIN2, PDPK1, PLSCR1, PTPRE, RABGEF1,
SNX4, SNX6, STXBP2, SYK, UNC13D, VAMP2, VAMP3, VAMP7, VAMP8
